Organism: Mus musculus
Source: MSigDB 2026.2.Mm, Mammalian Phenotype Ontology

Members (6):
Gfer, Msrb1, Mtfmt, Nfe2l2, Selenov, Sike1

Gene set: MP_ABNORMAL_LIVER_MALONDIALDEHYDE_LEVEL
any anomaly in the amount of malonaldehyde in the liver
Exact source: MP:0014869
